# ZNF777 (zinc finger protein 777)

Organism: Homo sapiens
Source: ChEA3, Enrichr query co-occurrence library
Content: the 300 genes that most often appear with the factor in gene lists submitted for enrichment analysis

Co-occurring genes (299):
NCOA3, BHLHE40, FEM1C, HHAT, EGR1, NOL6, NCOR2, CHD6, PRNP, HOOK2, PKN1, PLXNB2, ZNF746, AURKB, ITM2C, LRIG1, CBX4, CDKN1A, PPRC1, DDIT4, PDPK1, SLC7A5, RNASE12, SERPINB8, JUN,
PXDN, SCRIB, SRCAP, FOS, RHOB, MLF2, CTDSP2, GDF15, POLR1G, SMIM29, HSPB1, OSER1, REPIN1, GADD45B, ARID1A, AGAP3, POLR1B, GNPDA1, ATF3, TNRC18, MEPCE, CIC, ZFHX3, RARA, RBM14,
DDR2, MAP2K3, PRKCSH, MRTFA, TRIB3, KHSRP, CELSR1, AHNAK, DDOST, HOOK1, COLEC11, FASN, H2AX, BCL6, UBALD1, DUSP12, FSCN1, GATD3, TRAF3, PLEC, HCFC1, PPP1R15A, ZNF212, ZNF362, BCL9L,
MIDN, SGK1, CXXC5, ID3, LMNA, PITRM1, SQSTM1, REXO1, DNPEP, LZTS2, BRD2, PTP4A3, NOTCH1, LRRC41, DHRS3, MKNK2, TNS3, MYC, INTS1, BCOR, PLK2, ZNF282, ZNF703, MKI67, RANGAP1,
GSE1, IRS2, INF2, ZMIZ2, ZFP36L1, MELTF, NEDD4L, MRPS7, SORBS3, ZNF598, FOSL1, MEF2D, KMT2C, FOXJ2, CSRNP1, AGO2, PRPF19, CCDC86, AHDC1, MRPS12, PHRF1, FOXK1, HMOX1, SLC19A1, PGAP3,
UBTF, ZNF629, ZNF787, CEBPB, KRABD3, KCTD15, TSKU, GTPBP4, SMAD7, GADD45A, NFIC, CDC42EP1, KLC2, RALGDS, ATF5, BCAR1, HMGA1, EHD1, DHX37, TSC22D3, THBS1, ATAD3A, KDM6B, FLNB, BCL9,
KMT2B, GATAD2A, PATZ1, FANCA, TRIM8, ATN1, NR2F2, PRDM1, RPTOR, TRIM11, CEBPD, CUX1, LTBP4, AEN, MAZ, CHD9, PGF, CCNF, DUSP5, ULK1, SERPINH1, SMARCA4, DYNC1H1, ITPR3, CLUH,
BBC3, SBF1, EZH2, SMOX, MRPL41, SLC1A5, IRF2BPL, BAIAP2, ZNF296, GPC1, PRCC, CISD2, RERE, SLC9A1, AKAP12, PIAS4, ZNF768, LAMA5, PAK4, SIX5, MED16, DPYSL2, TCF7L1, SGSM2, ARID1B,
ZBTB7B, JUNB, TUBB2A, SLC35C1, STK11, MAPK8IP3, ZNF689, CREBBP, PHF19, DHX8, IRF2BP1, TSSC4, COL1A1, NRIP1, BRD4, YJU2, IER3, SVIL, EFNA2, SOCS3, CACNA1A, AGRN, NOP2, TOMM40, IER2,
ABR, TFAP4, TINAGL1, BICRA, PLK1, RREB1, MYH9, NEURL1, FAAP100, IRS1, CHD7, PLXNA1, PIGQ, POPDC1, JUP, WIZ, DHX15, SLC30A1, NR5A1, VSIG2, SETD1A, MYBBP1A, ZSWIM6, KLF6, ZBTB20,
PIM3, BMS1, ETF1, AMOTL2, BCLAF1, CSNK1E, KCTD1, ZNF579, PTPRS, SURF6, RPAP1, PDE4DIP, SESN2, SLC25A22, CSTB, COASY, TTLL12, WDR74, ZNF668, DAB2IP, KLF13, RIPOR1, KCNH4, FOXO3, PHLDA1,
GRB10, POLR2A, FBRSL1, NR4A1, MAP7D1, KDM4B, RBM38, HNRNPU, IER5L, CDC25B, PIGU, ZFPM1, CEP131, SMTN, GEMIN4, PLPPR3, JUND, SLC7A11, KLF4, KDM2B, TACC2, ADGRL1, CITED2, ARHGDIA
